# constitutive egg laying WBPhenotype:0000004

Organism: Caenorhabditis elegans
Source: WormEnrichr library Phenotypes WormBase 2018
Set type: genes associated with a phenotype

Genes (17):
unc-5 unc-17 unc-77 unc-42 egl-30 unc-32 dgk-1 eat-16 unc-43 fahd-1 daf-7 lev-1 amx-2 ocrl-1 egl-19 goa-1 unc-76
